high palate
Homo sapiens, Harmonizome dataset HPO Gene-Disease Associations

Height of the palate more than 2 SD above the mean (objective) or palatal height at the level of the first permanent molar more than twice the height of the teeth (subjective). (Human Phenotype Ontology, HP_0000218)

Link: http://compbio.charite.de/hpoweb/showterm?id=HP:0000218
Set type: phenotype
Association: gene-phenotype associations by mapping disease genes to disease phenotypes
Measurement: association by data aggregation

Genes (191):
EIF2AK3, KANSL1, CEP290, RAB23, CLP1, KMT2A, FGFR3, FLNA, PTPN14, KLHL41, CREBBP, EYA1, IBA57, BBS2, FH, CHRNE, LZTFL1, TRIM32, FGFR2, PUS1, SMOC1, FBN1, CHRND, AGRN, LRRC8A,
OFD1, KMT2D, PTPN11, RUNX2, SC5D, TBX4, FAT4, PTEN, EP300, KCNK9, DPM1, VTI1A, BBS12, CHRNG, BBS5, ATRX, NOTCH2, CHST3, STAC3, ACTA1, TTC8, PIEZO2, GSC, DCHS1, WNT5A,
CRLF1, MYH3, KCNJ2, COL6A1, TBC1D24, MID1, NAA10, ATP7A, RPS6KA3, UPF3B, DDR2, ZIC2, CLCF1, LTBP2, DSE, RIN2, BMP4, DOK7, SLC17A5, HDAC8, SATB2, SPRED1, RYR1, NSDHL, EFEMP2,
IRX5, MEGF8, FBN2, DDX11, TGFB2, EIF4A3, FAM20C, RET, ZDHHC15, CBS, COL6A3, KDM6A, CPT2, TBX1, MECP2, TMCO1, ABCC6, CNTN1, HRAS, TPM3, MEGF10, HPGD, PGM3, BIN1, SHANK3,
CHRNB1, BBS1, SMAD3, DBH, SPEG, IFT122, RAB3GAP2, DLG3, SP7, MUSK, DST, ERLIN2, SCARF2, PDHX, MKS1, SHOX, MYCN, CHST14, DDHD2, RBM10, PIGN, BBS9, SMS, PEX5, LMBRD1,
DPM2, ATP6V0A2, SLC12A6, INSR, ALG3, KRAS, HSD17B4, CD96, BBS7, ANOS1, G6PC3, NIPBL, VPS13B, ARL6, BRAF, MTM1, NSD1, FOXL2, ATR, KIF7, FGFR1, PIGA, SLC39A13, AP4B1, RECQL4,
PQBP1, KDM5C, ESCO2, GNPAT, IGBP1, MYH7, CFL2, ARX, SLC2A10, LMNA, BBS4, RPS19, CHRNA1, ZBTB24, MKKS, SELENON, SKI, GNE, NEB, BBS10, ZC4H2, TPM2, PAK3, TNNT3, MOGS,
WDPCP, PEX1, AMER1, SMC3, IFT27, ORC1, RAPSN, B3GALT6, TNNI2, MED12, TMEM216, STAT3, WNT7A, COL6A2, TCTN3, OCLN
